Gene set: MP_ABNORMAL_HEART_WEIGHT
Species: Mus musculus
Database: MSigDB 2026.2.Mm, Mammalian Phenotype Ontology
Description: anomaly in the average weight of the heart compared to controls
Exact source: MP:0004857

Members (549):
1700008P02Rik, 2810408A11Rik, 3425401B19Rik, 4931422A03Rik, 5430431A17Rik, Abcc9, Abl1, Ace, Ace2, Acp4, Acsl4, Acsl5, Acta2, Actc1dt, Actmap, Actn4, Acvr1c, Adam17, Adamtsl3, Afg1l, Agl, Agt, Agtr1a, Agtr2, Ahr,
Akr1d1, Alkbh7, Alpk3, Amer1, Amotl2, Ank1, Ankrd26, Ap1ar, Ap4e1, Apoe, Arb2a, Arhgap12, Arhgap33, Arid1b, Arrb1, Asb10, Ash1l, Atg2b, Atp13a3, Atp2a2, Atp8b1, Atpaf1, Atr, AU021092, Bach1,
Bbox1, Bbs5, Bbx, Bcl7a, Bcl7b, Bhlhe40, Bltp1, Bltp2, Bmal1, Bod1, Btg1, Bzw2, C9, Cacna1c, Cacna1i, Cacnb3, Camk1d, Casq2, Cast, Catsperz, Ccdc93, Cd36, Cdc20, Cdk12, Cdk15,
Cdk19, Cdkn1b, Cenpo, Cep68, Cfap20dc, Cfap299, Cgref1, Chst14, Chtf18, Cisd2, Clcn1, Clcnkb, Cldn19, Cln6, Cln8, Cmtr2, Cnot3, Cnot6l, Cnot7, Col1a2, Cops7a, Coq2, Cp, Cpb2, Cpvl,
Crabp2, Csrp3, Ctnna3, Ctsa, Ctsl, Cyb5d2, Cygb, Cyp11b1, Cyp17a1, Dap, Dapl1, Dbn1, Dbnl, Dcbld2, Dcdc2c, Dcp2, Ddhd1, Ddr2, Dedd, Des, Dguok, Dhx40, Dhx57, Dipk1a, Dnajb4,
Dnase1l2, Dpp8, Drd5, Dsg2, Duox2, Duoxa2, Dusp14, Dusp16, Dusp18, Dusp6, Dydc2, Dynlrb2, Dyrk1a, Dytn, Ecsit, Eid3, Eif2b5, Elk1, Elmod1, Elof1, Elovl5, Emd, Epas1, Epb41l1, Epb41l4a,
Epb41l5, Epha10, Epo, Erap1, Ergic2, Erp44, Esr1, Esr2, Etfb, Etv6, Exd1, Exoc3l2, Ezh2, Fabp3, Fam120a, Fam120b, Fam161a, Far2, Fastk, Fbn2, Fbxw5, Fbxw9, Fdx2, Fgd5, Fgf16,
Fgf9, Fhod1, Fkbp1a, Fkbp1b, Fndc3a, Fndc3b, Fnip1, Foxo3, Frmd6, Fsd2, Fstl3, Fundc1, Fxyd1, Gabarapl2, Gabrg2, Galnt12, Gas2l3, Gh, Ghr, Ghrh, Ghrhr, Gimap6, Gimap8, Gipc1, Gla,
Gle1, Glrb, Gm45837, Gm5148, Gnas, Gnrh1, Gpi1, Gpld1, Gpr142, Grb14, Grem2, Grin2d, Grm6, Gsk3a, Gsto2, Gucy2c, Gys1, H1f10, H2-M5, Hadha, Hbegf, Hcn1, Hdgfl1, Hey2, Hipk2,
Hirip3, Hivep1, Hmgxb4, Hopx, Hprt1, Hrh4, Hs3st3a1, Hsd11b2, Hsd17b1, Hsd17b11, Hspa5, Hspb1, Hspb2, Htr1b, Htr2b, Ide, Idua, Ier5l, Igf2, Igf2bp2, Igf2r, Igfbp2, Il24, Il2ra, Il6,
Iqck, Itch, Itgb3, Izumo1r, Jam2, Kcng2, Kcnj8, Kcnmb1, Kcnn4, Kcnq1, Kctd1, Kctd9, Kif26b, Kiss1r, Klf3, Klf5, Klhl3, Klk1, Krt17, Krt26, Lama4, Lamp2, Lcn2, Ldb3, Ldha,
Lep, Lepr, Letm1, Letmd1, Lig4, Lmna, Lmod2, Lrp1, Lrrc15, Lta, Ltbp4, Ly6g6d, Ly86, Lztr1, Macroh2a2, Man2a1, Mapk6, Mapkbp1, Marveld2, Mbtd1, Mc3r, Mecp2, Mettl6, Mgrn1, Mid1,
Mir129-2, Mir145a, Mir1a-2, Mir21a, Mir503hg, Mmp8, Mon2, Mos, Mpdz, Mplkip, Mpv17, Mrps25, Msn, Mstn, Msx1, Mtg1, Mto1, Mtus1, Mybpc3, Myh1, Myh6, Myl2, Mylk3, Myo3b, Myo6,
Myzap, Naa10, Ncoa5, Ncor1, Ndufs3, Ndufs6, Nek10, Nek2, Nek6, Nelfa, Nemf, Nes, Neurl2, Neurl4, Nexn, Nfatc4, Nfx1, Nono, Nos1, Nos1ap, Nos3, Notch3, Npc1l1, Nppa, Npr1,
Nptn, Nrg1, Nucb1, Nup153, Odc1, Opa1, Osm, Pabpc4, Pacsin2, Pan2, Pappa2, Parp8, Pate4, Pcbp3, Pcsk4, Pcsk5, Pcyox1l, Pdcd6ip, Pde12, Pdlim5, Pdp1, Pfkm, Phf20l1, Pibf1, Pkd1,
Pla2g4a, Pla2g4b, Plaat3, Plagl1, Plce1, Pln, Pnma1, Pnpla2, Polg, Por, Ppargc1a, Ppia, Ppp1r12b, Ppp1r3c, Ppp2r5c, Ppp4c, Pram1, Prdm14, Prkab1, Pskh1, Psmd9, Ptgis, Ptgs2, Pth2r, Ptpn11,
Ptpn5, Rab19, Rab24, Rab28, Rab34, Rab36, Rab39b, Rab5a, Raf1, Rap1gap2, Rasa1, Rasa3, Rbm20, Rbm22, Rcan1, Rcc2, Resp18, Rgl1, Rhobtb3, Rhpn1, Ric1, Rilpl2, Rimklb, Rit1, Rnf10,
Rnf14, Rnf31, Robo3, Rpa1, Rpl3l, Rrad, Rreb1, Ryr2, Scarb1, Scn5a, Serf1, Sfrp1, Sgcd, Sgcg, Sgta, Shisa6, Sik1, Sirt7, Slc25a35, Slc25a4, Slc2a4, Slc45a3, Slc6a20b, Slc6a3, Slc6a6,
Slc9a1, Slitrk2, Smarca1, Smoc1, Smtn, Snord50a, Snord50b, Sod2, Sorbs2, Spag7, Sparc, Speg, Spin4, Spmap2l, Spp1, Sprr3, Spz1, Srcin1, Ssbp2, Ssh1, Stk16, Stk38, Stox2, Stx11, Synm,
Taco1, Tbc1d20, Tbc1d25, Tbc1d4, Tbl1xr1, Tdo2, Tead1, Tenm4, Terc, Thbs4, Thoc2, Tkt, Tle4, Tlr2, Tmem132a, Tmem175, Tmem181a, Tmem203, Tmem248, Tmem255b, Tmem79, Tmprss6, Tnf, Tnks, Tnnc1,
Tnni3, Topors, Tram1, Trappc2l, Trex1, Trh, Trim10, Trim55, Trim63, Trp53, Tsc22d1, Tsnax, Ttc39a, Ttc7, Ttn, Ube2a, Ube2f, Ube3c, Usp12, Vcpkmt, Vdr, Vegfb, Vgll4, Vps33a, Vsig4,
Vsig8, Wdhd1, Wdr45, Whrn, Wrap53, Xirp2, Xpo1, Xrcc5, Zbtb32, Zer1, Zfp14, Zfp398, Zfp42, Zfp52, Zfp521, Zfp593, Zfp7, Zfp768, Zfp787, Zfp961, Zfpm1, Zkscan17, Zmpste24, Zscan10
